Organism: Homo sapiens
Source: DisGeNET, all sources
Class: Disease or Syndrome

Score 0.1 to 0.3 (2):
CFH, TLR2

Score below 0.1, mostly text-mined (176):
FHL1, HPLH1, CXCL13, POLD3, DCN, HLA-DRB1, CCNH, CD8B, ELK3, HNRNPD, HSPD1, IFNG, PLG, CDK5R1, NT5C2, NUP37, EBPL, UBXN2B, ANXA1, CD14, CSF2, ENO2, EPHA5, FCN2, FN1,
GCHFR, IL6, CXCL8, IL10, IL12A, IL17A, JUN, KARS1, LAMC2, MNAT1, PRH1, PRH2, RMRP, TLR1, TNF, CDK5R2, ATP6V0D1, CPVL, RHBDL2, MLIP, CDCA5, NRSN1, VHLL, ERVK-9, AK6,
UPK3B, ERVK-19, BGN, CALR, CANX, CD1B, CD28, CD38, CD40, CD48, CD68, CCR7, CRP, MAPK14, CTAA1, DAG1, DYNC1H1, EEF1A1, ENO1, FGF1, HIF1A, HK1, HLA-A, HMGB1, IFIT3,
IFNA1, IFNA13, IFNB1, IGH, IL1B, IRF7, KRT10, LNPEP, CD180, MAZ, MBL2, MIP, MMP1, MMP9, MMP13, MPZ, MT-CO1, NFKB1, SERPINB6, PRF1, MAPK1, PTBP1, PTGS1, PTGS2, RAB5A,
RAD51, RRAS, S100A8, CCL2, CCL19, CXCL11, SRI, ABCC8, TRBV20OR9-2, TFPI, TGFB1, TLR5, TNFRSF1A, TPT1, TTN, TUFM, VCAM1, ARHGEF5, YBX3, BLZF1, RRP1, AOC3, RNMT, SQSTM1, HACD1,
PDLIM7, CAP1, SORBS1, PTGES3, STIP1, TMED10, DCTN3, CHP1, CD300A, PHB2, RHOBTB2, BRD4, SRRM2, SENP6, IL37, R3HCC1L, RBMS3, SGSM3, NOP53, IL22, FOXP3, EXOSC1, TLR7, TLR8, NELFCD,
PNO1, FAM20C, RAB22A, SELENOK, GOLPH3, MAK16, ABCC11, PPP1R14A, RBM45, IL23R, IFNL1, TMED10P1, H3P6, ERVK-7, ERVK-8, HLP, LINC01672, ERVK-10, ERVK-21, ERVK-18, ERVK-25, ERVK-24, ERVK-11, H3P7, H3P17,
H3P29

Disease: Lyme Disease
UMLS: C0024198
